Organism: Homo sapiens
Source: GeneSigDB
Tissue: Stem Cell
Study organism: Human
Platform: Custom cDNA Array
Source paper: PMID 16455954, TableS21

Genes (394):
MSMB, RARRES1, CXCR1, SLC26A3, MYH10, TFAP2A, SMURF2, COL12A1, CBS, TFPI, MARCHF5, PCSK1N, NINJ1, TRIB3, MYO10, PDE4B, TRIM66, VPS13B, RBM41, SLC38A2, SYT1, LETM1, VASH1, SLAMF8, ATP1B3,
EAPP, CWC27, SMS, HYOU1, WSCD2, MOV10L1, OR1F1, SCHIP1, ICOSLG, KCNJ6, CLEC14A, DUSP6, SLC11A1, MRPL52, OR7D2, STARD13, MAP1S, FLRT2, MERTK, POPDC3, GDF1, PLK2, PSEN1, VMP1, CACNG1,
RASSF8, N4BP3, EXT1, HPX, PGR, OR7A5, DKK3, EIF4A2, CEP170, MTMR4, IL36G, UBTD1, PLEKHB2, MDGA1, PREX2, CRP, LEFTY2, TBC1D7, NLK, ST6GAL1, TXNDC5, KCNS2, IVL, MUC6, SPON2,
PCBP4, CHIT1, ZBTB35, STC2, BCKDK, CXADR, APLN, ARHGEF12, GSTT2B, TMEM47, ARHGAP29, FABP4, P3H3, DRG1, CLASP1, MIXL1, SVIL, MYO5A, JAG2, WSB1, WRAP53, PLD1, CDH12, MLXIP, PRSS23,
DERL2, MICU1, ZNF22, MS4A12, RNF34, ENC1, BMP4, PPP3CA, SUPT20H, ADAM29, FHOD1, SAA1, CLEC2B, PGLYRP1, POLB, CDH2, GALNT1, OPRM1, DPYSL4, REEP5, RBBP9, NOL4L, CDH8, AR, GPM6B,
H4C15, HHIP, RHOJ, TACR1, RRAD, MTUS1, NREP, SLC22A23, LRIG1, NIPSNAP2, GLYAT, DHX30, TCF7L1, TRAF6, CABLES1, LBP, CXCR4, SMCO4, PPP1R3B, REEP2, SEC14L1, PRICKLE4, TGFB1I1, NMT2, RP11-428C6.1,
IER3, RAB5A, PSD3, LINC03124, PHYKPL, COL18A1, AHR, ID3, EFNA1, PTX3, SKIC3, AIF1, SPAM1, RPS2, MCTP1, MSRB2, LHFPL2, TXNRD2, MGP, FLT4, EBF1, RP5-1187M17.10, RHOB, CCDC186, LIMS1,
PPP2R1B, FAM169A, ZSWIM4, CGRRF1, CALD1, PTGER1, CDK14, DPY19L3, ZNF16, SPRY2, GPRC5A, TFPI2, TRIO, PYCR1, CD300A, PCM1, CDO1, PHACTR2, EDN1, DOCK4, ZNF253, UGT8, LEPR, CERK, DNAAF2,
WFS1, ARHGEF18, PLG, CDH9, RALA, SLC6A1, ABCA8, MAN1C1, BASP1, ABL2, CDC73, MAP3K5, CRISP3, RAD51B, IFT52, SMARCA1, TSLIG3A, HECW2, GUCY1A2, FRMD4A, MXD4, DBN1, PRKACB, EFCAB13, S100B,
NTN4, EMCN, PLEKHO1, DPYSL3, EDIL3, PCYT1A, FAM124B, ZNF618, MAGED4, BID, YBX1, ARHGAP18, MT2A, UACA, MYH14, USP31, LY75, SLC1A5, FAR2, DAB2, CACNB3, TLR2, RBM15B, HIVEP1, IL6ST,
PDGFRL, TULP3, CDC25A, CLEC3B, SYNCRIP, RGS10, PHLDA1, SESN3, MAGED2, GLS, LRRK1, BNIP3, RGS3, ADAMTS18, IFNA13, FILIP1, TFRC, DNMBP, GNG11, TNFRSF10D, SOX4, AMPH, GFPT1, ZNF451, ZFAND5,
PREX1, DAP, GDF15, FAT1, EIF3A, ZNF714, MLLT11, HIF1A, RAC3, CDC45, PKIA, OR2L1P, TNFRSF17, KHDRBS3, WDR83OS, FBLN5, DLC1, MORC3, MX2, PRX, GASK1B, JUNB, HTRA1, NT5DC2, PPIF,
MRGPRF, MIF, CXCL8, GPSM1, STAT1, TP53I11, SOX17, CAMK2N1, ABRACL, CD93, ARHGEF17, WIPI1, DNAJB5, MBOAT7, NOD2, FRMD6, SPINK7, FHL1, PLOD2, MAPRE2, KDR, MAP4K4, RUNX2, SMOC1, GJB3,
LXN, CCR3, WWTR1, DOCK2, CTSZ, FPR2, CAV2, CCN2, LGALS1, PDE3A, UBE2H, COL4A1, FGF5, ARHGAP6, MRC2, GALNT10, TAGLN2, GNRHR, LZTS1, ACE, DCBLD2, CSF3, EFEMP1, SERPINE1, HOXA2,
MYO1B, MRPL23, HOMER3, DAPK3, RAPGEF6, DNAI4, FAM43A, FAM107B, MMP14, BPGM, FAM156A, FN1, MARCKS, ZNF827, LYPLA1, SNCA, DACH1, RFLNB, GRAP, CD79B, FABP5, THBS1, FOXB1, KLF6, NAV1,
ZBTB3, SOCS2, SCD5, PLOD1, SORCS3, COLGALT1, GGT5, ADD3, LOXL2, SCD, TJP3, MEX3A, TM4SF1, CACNA1C, GNAT1, TACSTD2, TCF4, MYBL1, CCL2

Signature: StemCell_Dekker06_439genes
Table S2. Genes repressed by KLF2
